Cell type: Dendritic cell, Kidney, Renal Cell Carcinoma
Species: Homo sapiens
Database: CellMarker 2.0
Cell Ontology: CL:0000451
Papers: Tumor and immune reprogramming during immunotherapy in advanced renal cell carcinoma. Cancer cell 2021 (PMID 33711272)
Tissue: Kidney
Condition: Renal Cell Carcinoma

Marker genes (2):
- CD1C (CD1c molecule): experiment (PMID 33711272)
- CLEC9A (C-type lectin domain containing 9A): experiment (PMID 33711272)
